# positive regulation of epinephrine secretion

Organism: Homo sapiens
Source: Gene Ontology annotations
Aspect: biological process
Evidence codes: IDA direct assay

Any process that activates or increases the frequency, rate or extent of the regulated release of epinephrine.

Genes annotated directly (1):
- CARTPT (CART prepropeptide): involved in, IDA PMID:11711504

Identifier: GO:0032812
Synonyms: positive regulation of adrenaline secretion; up regulation of epinephrine secretion; up-regulation of epinephrine secretion; upregulation of epinephrine secretion
Parent terms: is a regulation of epinephrine secretion; is a positive regulation of catecholamine secretion
Regulates: positively regulates epinephrine secretion
